Organism: Homo sapiens
Source: Enrichr library PFOCR Pathways 2023
Set type: genes read from a pathway figure of a published paper
Resource: https://pfocr.wikipathways.org/

Genes (12):
MSTN, MTOR, TRAF6, BDNF, FABP4, MYD88, SMAD3, TLR4, ULK1, CEBPA, STAT3, FNDC5

Set: PMC7106581 F2
Study: PMC7106581
